# Kidney Function - Collecting Duct

Organism: Mus musculus
Source: PathWhiz, Enrichment Map gene sets
Note: members projected from human orthologs

Genes (15):
- Aqp2 (aquaporin 2)
- Aqp3 (aquaporin 3)
- Atp1a1 (ATPase, Na+/K+ transporting, alpha 1 polypeptide)
- Atp1a2 (ATPase, Na+/K+ transporting, alpha 2 polypeptide)
- Atp1a3 (ATPase, Na+/K+ transporting, alpha 3 polypeptide)
- Atp1b1 (ATPase, Na+/K+ transporting, beta 1 polypeptide)
- Atp1b2 (ATPase, Na+/K+ transporting, beta 2 polypeptide)
- Atp1b3 (ATPase, Na+/K+ transporting, beta 3 polypeptide)
- Atp6v1b1 (ATPase, H+ transporting, lysosomal V1 subunit B1)
- Ca1 (carbonic anhydrase 1)
- Scnn1a (sodium channel, nonvoltage-gated 1 alpha)
- Scnn1b (sodium channel, nonvoltage-gated 1 beta)
- Scnn1g (sodium channel, nonvoltage-gated 1 gamma)
- Slc14a2 (solute carrier family 14 (urea transporter), member 2)
- Slc4a1 (solute carrier family 4 (anion exchanger), member 1)

Identifier: PW122278
